# RIA

Organism: Caenorhabditis elegans
Source: WormBase anatomy annotations
Further genes annotated only to more specific terms: 363

Neuron class of two prominent interneurons with cell bodies situated in the lateral ganglia, adjacent to the neuropile of the nerve ring.

Genes expressed here: enriched, WBPaper00061651 (129):
- aldo-1 (Fructose-bisphosphate aldolase 1)
- amt-3 (Putative ammonium transporter 3)
- ant-1.1 (ADP/ATP translocase)
- atp-1 (ATP synthase subunit alpha, mitochondrial)
- atp-6
- avr-15 (Ig-like domain-containing protein;Neurotransmitter-gated ion-channel transmembrane domain-containing protein)
- C08D8.7 (DUF3951 domain-containing protein)
- C14A11.5 (Death domain-containing protein)
- C15H9.9 (Protein sleepless)
- C23H3.9 (Lactamase_B domain-containing protein;MBL fold metallo-hydrolase;Metallo-beta-lactamase domain-containing protein)
- C31H5.5 (uncharacterized protein)
- C39F7.1 (HET domain-containing protein;uncharacterized protein)
- C44B11.6 (Ground-like domain-containing protein)
- C50C3.5 (putative calcium-binding protein C50C3.5)
- C50D2.6 (CPG4 domain-containing protein)
- cah-3 (Putative carbonic anhydrase 3)
- calf-1 (CAlcium channel Localization Factor)
- casy-1 (Calsyntenin C-terminal domain-containing protein;Secreted calsyntenin-1)
- CD4.1 (Transmembrane protein 119)
- cdgs-1 (Phosphatidate cytidylyltransferase)
- ceh-32 (Homeobox protein ceh-32)
- ceh-8 (Homeobox domain-containing protein;Homeobox protein ceh-8)
- cla-1 (Protein clarinet)
- ctc-1
- ctc-2
- ctc-3
- cyc-2.1 (Cytochrome c 2.1)
- CYTB (cytochrome b)
- D2085.7 (Integrase)
- dgk-5 (Diacylglycerol kinase;Putative diacylglycerol kinase K06A1.6)
- dpy-19 (C-mannosyltransferase dpy-19)
- drn-1 (GTP-binding protein drn-1)
- eat-4 (Major facilitator superfamily (MFS) profile domain-containing protein;putative vesicular glutamate transporter eat-4)
- egl-30 (Guanine nucleotide-binding protein subunit alpha)
- egl-8 (1-phosphatidylinositol 4,5-bisphosphate phosphodiesterase;1-phosphatidylinositol 4,5-bisphosphate phosphodiesterase beta egl-8;Phosphoinositide phospholipase C)
- F13D12.8 (Col_cuticle_N domain-containing protein)
- F32B4.5 (KCTD8/12/16 H1 domain-containing protein)
- F32D1.3 (TPR_REGION domain-containing protein;dolichyl-phosphate-mannose--protein mannosyltransferase)
- F44E5.1 (ATP synthase subunit e, mitochondrial)
- F44E5.4 (Heat shock protein 70)
- F44E5.5 (Heat shock protein 70)
- F45E10.2 (Major facilitator superfamily (MFS) profile domain-containing protein)
- F54E4.3 (DUF19 domain-containing protein)
- F54F12.2 (DUF1980 domain-containing protein;PGG domain-containing protein)
- fat-4 (Delta(5) fatty acid desaturase fat-4)
- fox-1 (Sex determination protein fox-1)
- gar-3 (Muscarinic acetylcholine receptor gar-3)
- glb-31 (Globin domain-containing protein)
- glb-9 (Globin domain-containing protein;Globin-like protein 9)
- glr-1 (Glutamate receptor 1)
- glr-2 (Glutamate receptor 2)
- glr-3 (Glutamate receptor ionotropic, kainate glr-3)
- glr-6 (Glutamate receptor ionotropic, kainate 2;Ionotropic glutamate receptor C-terminal domain-containing protein)
- gpd-2 (Glyceraldehyde-3-phosphate dehydrogenase 2)
- gpd-3 (Glyceraldehyde-3-phosphate dehydrogenase 3)
- gst-11 (glutathione transferase)
- H10D18.5 (DUF7153 domain-containing protein)
- H14A12.3 (Protein rogdi homolog)
- his-37 (Histone H4)
- his-41 (putative histone H2B 3)
- hosl-1 (Hormone-sensitive lipase)
- hsp-70 (Heat shock protein 70)
- ipgm-1 (2,3-bisphosphoglycerate-independent phosphoglycerate mutase)
- K03A1.4 (EF-hand domain-containing protein)
- kcc-2 (K+/Cl-Cotransporter)
- kin-1 (cAMP-dependent protein kinase catalytic subunit)
- lgc-4 (Ligand-gated ion channel 4)
- lim-7 (LIM/homeobox protein lim-7)
- linc-11 (ncRNA)
- M04B2.7 (uncharacterized protein)
- mab-21 (Protein male abnormal 21)
- madd-4 (Protein madd-4)
- mpz-1 (PDZ domain-containing protein)
- MTCE.33
- myo-6 (Myosin motor domain-containing protein;Myosin_tail_1 domain-containing protein)
- ND1 (NADH dehydrogenase subunit 1)
- ND2 (NADH dehydrogenase subunit 2)
- ND6 (NADH dehydrogenase subunit 6)
- ndfl-4
- neto-1 (CUB domain-containing protein)
- nlp-15 (Neuropeptide-Like Protein)
- nlp-45 (Neuropeptide-Like Protein)
- nlp-50 (Neuropeptide-Like Protein)
- nlp-91 (Neuropeptide-Like Protein)
- nssp-1 (DUF725 domain-containing protein)
- nssp-10 (Neuropeptide-Like Protein;Transposase)
- nssp-15 (uncharacterized protein)
- nssp-38 (DUF7773 domain-containing protein)
- nssp-6 (FIP (Fungus-Induced Protein) Related)
- nssp-82 (Neuropeptide-Like Protein)
- nssp-87 (Neuropeptide-Like Protein)
- pab-1 (Polyadenylate-binding protein)
- pab-2 (Polyadenylate-binding protein)
- pccb-1 (Propionyl-CoA carboxylase beta chain, mitochondrial)
- pde-4 (Phosphodiesterase;putative 3',5'-cyclic-AMP phosphodiesterase pde-4)
- pes-4 (K Homology domain-containing protein)
- pghm-1 (putative peptidylglycine alpha-hydroxylating monooxygenase 1)
- pitp-1 (DDHD domain-containing protein)
- prdx-2 (Peroxiredoxin prdx-2)
- R11A5.3 (uncharacterized protein)
- R12G8.1 (Phorbol-ester/DAG-type domain-containing protein)
- rgs-2 (RGS domain-containing protein;Regulator of G-protein signaling rgs-2)
- rgs-7 (C2 domain-containing protein;RGS domain-containing protein;Regulator of G-protein signaling rgs-7)
- rol-6 (Cuticle collagen rol-6)
- syd-1 (Rho GTPase-activating protein syd-1)
- syd-2 (Liprin-alpha)
- T10B5.4 (N-acetyltransferase domain-containing protein;aralkylamine N-acetyltransferase)
- T19D7.5 (uncharacterized protein)
- tbc-16 (Rab-GAP TBC domain-containing protein)
- tni-1 (Troponin I 1)
- tpan-1 (Antitoxin)
- tre-3 (Trehalase)
- ttx-7 (Inositol monophosphatase ttx-7)
- unc-2 (Voltage-dependent calcium channel type A subunit alpha-1)
- unc-36 (Voltage-dependent calcium channel unc-36)
- unc-46 (Lysosome-associated membrane glycoprotein 5)
- VM106R.1 (BTB domain-containing protein)
- vps-25 (Vacuolar protein-sorting-associated protein 25)
- W05B10.6 (M247R)
- Y17D7B.4 (uncharacterized protein)
- Y41C4A.17 (ncRNA)
- Y48C3A.5 (Serine-rich adhesin for platelets;uncharacterized protein)
- Y53F4B.45 (ncRNA)
- Y54E10BL.3 (CcoQ/FixQ family Cbb3-type cytochrome c oxidase assembly chaperone)
- Y59C2A.1 (Peptidase M14 domain-containing protein)
- Y61A9LA.1 (Major facilitator superfamily (MFS) profile domain-containing protein)
- ZC443.4 (DUF659 domain-containing protein)
- zig-1 (Zwei Ig domain protein zig-1)
- ZK973.11 (Thioredoxin domain-containing protein)

Identifier: WBbt:0006833
Parent terms: is a interneuron; is a nerve ring neuron
Child terms with annotated genes: RIAR (337); RIAL (447)
